# larval DA1 motor neuron

Organism: Drosophila melanogaster
Source: Alliance of Genome Resources curated wild-type expression

Motor neuron that is born from the first GMC to bud from neuroblast NB1-1 (GMC1-1a) in thoracic and abdominal segments and is part of the Notch OFF hemilineage (Skeath and Doe, 1998). It has a large round cell body that sits at the dorsal surface of the CNS, in the next anterior segment to the muscle it innervates, just posterior to the posterior commissure and longitudinal connective (Schmid et al., 1999; Zarin and Labrador, 2019). It innervates dorsal acute muscle 1 (DA1; muscle 1) (Landgraf et al., 1997). It expresses even-skipped (Manning et al., 2012).

Genes expressed here (34):
- orb2 (orb2): (embryonic stage 16, immunohistochemistry) PMID:21900268
- Ptp99A (Protein tyrosine phosphatase 99A): (embryonic stage 13, immunohistochemistry) PMID:1657401; (embryonic stage 12, RNA in situ) PMID:1657401; 4 more
- eve (even skipped): (embryonic stage 15, in situ reporter) PMID:12885565; (embryonic stage 17, in situ reporter) PMID:11516399; 50 more
- nocte (no circadian temperature entrainment): (third instar larval stage, in situ reporter) PMID:36271407
- zfh1 (Zn finger homeodomain 1): (embryonic stage, immunohistochemistry) PMID:1680377
- RapGAP1 (Rap GTPase activating protein 1): (third instar larval stage, in situ reporter) PMID:19602393
- lbm (late bloomer): (embryonic stage 14, RNA in situ) PMID:8596956
- VGlut (Vesicular glutamate transporter): (larval stage, in situ reporter) PMID:25732830
- per (period): (embryonic stage 17, in situ reporter) PMID:20558325; (embryonic stage 16, in situ reporter) PMID:20558325
- beat-Ia (beaten path Ia): (embryonic stage 15, RNA in situ) PMID:24560702; (embryonic stage, RNA in situ) PMID:8978609
- Lim1 (LIM homeobox 1): (embryonic stage 16, immunohistochemistry) PMID:10534618; (embryonic stage 15, immunohistochemistry) PMID:10534618
- unc-5 (unc-5): (embryonic stage 15, RNA in situ) PMID:24560702
- Fas1 (Fasciclin 1): (embryonic stage 15, immunohistochemistry) PMID:1638985; (embryonic stage 14, immunohistochemistry) PMID:3370670; 7 more
- Fas2 (Fasciclin 2): (embryonic stage 12, immunohistochemistry) PMID:1913818; (embryonic stage 12, in situ reporter) PMID:1913818; 2 more
- ringer (ringmaker): (embryonic stage 15, immunohistochemistry) PMID:27422099; (embryonic stage 14, immunohistochemistry) PMID:27422099; 1 more
- Toll-6 (Toll-6): (third instar larval stage, in situ reporter) PMID:19602393
- caps (capricious): (embryonic stage, in situ reporter) PMID:9641918; (embryonic stage, RNA in situ) PMID:9641918
- ChAT (Choline acetyltransferase): (larval stage, in situ reporter) PMID:25732830
- B52 (B52): (embryonic stage 17, RNA in situ) PMID:27725692
- dpr6 (defective proboscis extension response 6): (embryonic stage 16, in situ reporter) PMID:30714906; (second instar larval stage, in situ reporter) PMID:30714906; 11 more
- Adf1 (Adh transcription factor 1): (larval stage, in situ reporter) PMID:23864680
- futsch (futsch): (embryonic stage 17, immunohistochemistry) PMID:12919675; (embryonic stage 16, immunohistochemistry) PMID:12919675; 9 more
- Nrg (Neuroglian): (embryonic stage 15, RNA in situ) PMID:24560702; (embryonic stage 16, immunohistochemistry) PMID:24560702
- grn (grain): (embryonic stage 12, immunohistochemistry) PMID:16540509; (embryonic stage 12, in situ reporter) PMID:16540509; 4 more
- acj6 (abnormal chemosensory jump 6): (embryonic stage, RNA in situ) PMID:1673230
- bchs (blue cheese): (embryonic stage, immunohistochemistry) PMID:19176804
- Alh (Alhambra): (embryonic stage 16, immunohistochemistry) PMID:11165485; (embryonic stage 15, immunohistochemistry) PMID:11165485; 2 more
- ftz (fushi tarazu): (embryonic stage 12, immunohistochemistry) PMID:2892267; (embryonic stage 11, immunohistochemistry) PMID:2892267; 3 more
- NLaz (Neural Lazarillo): (embryonic stage 15, RNA in situ) PMID:10949044
- Jra (Jun-related antigen): (larval stage, immunohistochemistry) PMID:12969508
- robo1 (roundabout 1): (embryonic stage 13, immunohistochemistry) PMID:9458045; (embryonic stage 14, immunohistochemistry) PMID:9458045; 4 more
- kay (kayak): (larval stage, immunohistochemistry) PMID:12969508
- spir (spire): (embryonic stage 14, RNA in situ) PMID:22129300
- Mad (Mothers against dpp): (embryonic stage 17, immunohistochemistry) PMID:12672013; (embryonic stage 17(iii), immunohistochemistry) PMID:12672013; 5 more

Identifier: FBbt:00001447
Synonyms: aCC motoneuron; aCC neuron; anterior corner cell; DA1 motor neuron; MN-DA1; MN1-Ib
Parent terms: is a type Ib motor neuron; is a lineage NB1-1 primary motor neuron; is a Notch OFF hemilineage primary neuron; is a larval internal muscle motor neuron
Child terms with annotated genes: larval A1-7-innervating DA1 motor neuron (1)
